Pathway: mevalonic aciduria pathway
Species: Rattus norvegicus
Database: Rat Genome Database Pathway Ontology annotations
Description: An autosomal recessive disorder resulting from defects in mevalonate kinase, one of the two kinases sequentially phosphorylating mevalonate to isopentenyl pyrophosphate in the isoprenoid and cholesterol biosynthetic pathways.
Identifier: PW:0001812
Synonyms: mevalonate kinase deficiency pathway
Parent terms: is a inborn error of brain metabolic pathway
Evidence codes: ISO sequence orthology

Genes annotated directly: ISO from SMPDB (22):
- Acat2 (acetyl-CoA acetyltransferase 2)
- Cyp51 (cytochrome P450, family 51)
- Ggps1 (geranylgeranyl diphosphate synthase 1)
- Fdps (farnesyl diphosphate synthase)
- Sqle (squalene epoxidase)
- Mvk (mevalonate kinase)
- Ebp (EBP, cholestenol delta-isomerase)
- Tm7sf2 (transmembrane 7 superfamily member 2)
- Idi1 (isopentenyl-diphosphate delta isomerase 1)
- Lss (lanosterol synthase)
- Sc5d (sterol-C5-desaturase)
- Lipa (lipase A, lysosomal acid type)
- Hmgcs1 (3-hydroxy-3-methylglutaryl-CoA synthase 1)
- Mvd (mevalonate diphosphate decarboxylase)
- Hmgcr (3-hydroxy-3-methylglutaryl-CoA reductase)
- Msmo1 (methylsterol monooxygenase 1)
- Nsdhl (NAD(P) dependent 3-beta-hydroxysteroid dehydrogenase NSDHL)
- Soat1 (sterol O-acyltransferase 1)
- Fdft1 (farnesyl diphosphate farnesyl transferase 1)
- Pmvk (phosphomevalonate kinase)
- Hsd17b7 (hydroxysteroid (17-beta) dehydrogenase 7)
- Dhcr24 (24-dehydrocholesterol reductase)
